Organism: Drosophila melanogaster
Source: FlyEnrichr library GO Biological Process GeneRIF
Set type: genes linked to the term through PubMed papers that mention both

Genes (14):
DnaJ-1, Egfr, Graf, hh, His2Av, jumu, lz, Mlf, N, Pvr, sd, Tig, Tl, yki

Set: hemopoiesis (GO:0030097)
